Organism: Saccharomyces cerevisiae S288C
Source: Saccharomyces Genome Database phenotype annotations

Genes whose perturbation gives this phenotype (1):
- OYE2 (NADPH dehydrogenase): null, classical genetics PMID:16820484

Phenotype: resistance to chemicals: decreased (buten-2-one)
Parent terms: is a resistance to chemicals: decreased
